# TFAP2C (transcription factor AP-2 gamma) (part 6 of 9)

Organism: Homo sapiens
Source: GTRD 20.06
Method: at least one ChIP-seq meta-cluster of the factor in the promoter, -1000 to +100 bp from the transcription start site

Bound genes, continued:
NOP2, ZNF652-AS1, AC020656.2, HLTF, PCDHB12, SEMA5B, ENSG00000226455, MRPL11, MIR541, IPO7, NSUN2, SV2A, BIK, MAP3K20, MOCS1, LOC101927253, ZNF790-AS1, CGB7, CDH5, ENSG00000273184, TMEM114, AC078846.1, NDUFAF7, MIR4783, SNX22,
CLNK, EMC6, DDX27, NAV2, LOC105378933, MCOLN1, RN7SL192P, CHIC2, PRXL2C, ENSG00000279986, MTSS1, MLYCD, EEF1A1, SMO, ENSG00000235083, FREM3, PDLIM5, ENSG00000224167, XPO4, PLEKHJ1, UBE2H, BANK1, OVOL1-AS1, KCNG3, ARHGEF37,
MIR4728, MET, HIPK1-AS1, MIR6720, ELOVL1, CTDP1, ZAR1L, ENSG00000237669, SPSB1, SNORA50C, TCTN3, SLC16A3, PFKFB4, DYNC1I1, ANKRD13A, FLYWCH2, CCDC194, AC012464.3, TPM2, MKNK1, ENSG00000232599, ENSG00000279114, ZRSR2, TAMALIN, BIRC2,
CASC3, ENSG00000279407, LIMK1, NRP2, ENSG00000238058, RFC1, PANK4, AC026401.2, INKA1, AC008764.5, AC096540.1, MIR3124, MZT2B, HIPK2, AFG2B, ENSG00000235790, EPB41L5, DIS3L-AS1, MAP3K5, PER2, LOC105372165, S100P, PLA2G4E, GPC1, LINC03036,
RPP30, RAET1E, KMT5B, ILRUN-AS1, INPP5E, ENSG00000257622, SCNN1G, ENSG00000224484, CASKIN1, FANCD2OS, CLXN, TMEM255B, RNA5SP89, INTS6L-AS1, CCNYL7, ENSG00000258993, BCOR, CHKB-CPT1B, SNRPD1, STIM2, APOBEC3B-AS1, JOSD2, RNA5SP202, ENSG00000270252, Z95114.4,
HCG9, EFHB, SLFNL1, SPEM2, NBDY, ABI2, NQO2-AS1, TNNT3, MYH10, ENSG00000235501, RPGR, PTDSS1, SLC6A11, PAICS, TASP1, CSE1L-DT, ENSG00000280152, EYA4, MGST2, NOP53, OCIAD2, NDUFS1, TDRD3, OBSL1, RN7SL104P,
SRSF7, ROCK1P1, CCDC157, CLDN16, NUP155, RPL17, RNA5SP40, SUGP2, SPRY2, SYCP2, DRD1, AC079790.1, COXFA4L3, SEC61B, DDX50, C1orf226, DNAAF10, ENSG00000254483, CLTCL1, CYP4V2, LOC101927495, HMGN3-AS1, C1QL3, RCE1, PTPN21,
AL589843.1, EVX1, AP000347.2, AC003101.2, ENSG00000252096, CD46P1, RSBN1, ENSG00000223782, HERC1, MIR493, TTF1, KCNE5, ERFL, GPATCH2, ACTR1B, TXNDC5, DTWD1, RPL27P4, BMP4, AC073257.1, RAB2A, PSRC1, H4C4, RRN3, MED10,
CLGN, ZDHHC21, GOLGA2, GNPTG, ZDBF2, ELOCP18, PDXDC2P, ARHGEF38, ENSG00000267280, ENSG00000272410, RPL35P3, NCOA5LP, ENSG00000282527, SYT13, ZNF775-AS1, LBX1, CEBPA-DT, HNRNPA3, CD248, AL022328.3, PCAT7, EDC4, SPON1, CASC2, GADL1,
ZNF772, MFN2, AC009812.1, KDELR1, ENSG00000256633, AOPEP, CETP, ENSG00000259827, ATP6V1G2, HOXD13, CEP112, FUNDC2, PFDN6, CHN1, NIPSNAP1, DPY19L4, ENSG00000272994, HNF4A-AS1, LOC100421842, PIGG, ZFX, COMMD4, TBC1D23, RNA5SP45, VPS39,
RTN4, LINC02737, LOC105371129, UBC, USO1, FAR2P2, TRAPPC5, METTL14-DT, PSMD14-DT, DDX18, DISP2, TMEM18, PTGES3L-AARSD1, LINC02815, CCDC190, CACHD1, DZIP1L, UHRF2, MYT1L, GCC2-AS1, AC027088.1, RCN3, ENO2, MYO18A, LSM14A,
TRA2A, AL138995.1, ENSG00000269968, TLCD4-RWDD3, ALKBH4, SMC4, ENSG00000278998, VRK3, LOC100131465, RPS21P6, SPR, PARP6, UGDH-AS1, LINC01082, FOXI1, ADGRB3, NUTM2A-AS1, GTPBP1, CBR1, C10orf62, SH2D4A, EIF3M, SMC1A, PCDH19, SAFB2,
SORBS2-AS1, RNF126, CASKIN2, ZNF280A, RNA5SP417, LOC107984851, ZNF672, ENSG00000260209, AC012588.1, AL158152.2, ZNF621, LINC02454, PDZK1, C4BPB, CHM, ANXA5, DZIP3, PSME2, AC090409.1, ENSG00000256861, NF2, ENSG00000245552, ENSG00000250103, KRT42P, ENSG00000280426,
JMJD8, ALCAM, ENSG00000277311, ENSG00000280537, PTPRG-AS1, CA9, ENSG00000261427, NOL9, AC027644.3, COMMD1, ENSG00000280331, PIM2, C5orf34, PRR3, UBR2, P3H4, INKA2-AS1, TMUB2, HSBP1, MDP1, NRP1, CCDC78, TLE5, ATXN10, ENSG00000235211,
P4HA1, TMEM91, SLC6A20, ZNF579, ZCWPW1, SUGT1P1, ENSG00000259358, ITFG1, RPL7AP38, ASPNAT, TPSD1, FTH1, TAS1R3, FTSJ1, ATP6V1B1-AS1, SNRNP35, CCSER1, AC022154.1, AC005789.1, RHOU, ENSG00000280423, PCDHB16, ENSG00000267335, ARHGAP42, PIAS4,
AL009181.1, DRC10, SNORD1B, FIG4, CRACR2B, RPS25, ENSG00000267764, ENSG00000238132, ENSG00000229559, EHMT2, ENSG00000273217, ZNF674-AS1, RPLP0, TSPYL2, VTI1A, DDX51, TSR1, NOS1, LINC02984, LINC01732, ENSG00000279255, RPS4XP14, SUGT1P4-STRA6LP, ENSG00000265262, ENSG00000279884,
MIR4435-1, ENSG00000253549, LOC107985532, TMEM176A, PDHA1, EEFSEC, PAGR1, MDN1, DENND4A, CYTH1, SLC39A10, CLDN3, CLEC9A, RAD9A, IP6K3, PRSS56, TRUB2, CH25H, TNFSF10, DUT, ANKRA2, ENSG00000226520, LOC124902568, ENSG00000241690, FAM162B,
HSPB2-C11orf52, KCNH5, LRRC37A6P, CCDC125, CYP4F11, AC144450.1, ENSG00000259003, LAPTM4A, ARMC5, TCP11L1, DEGS2, B3GNT3, ENSG00000267174, ENSG00000264813, ENSG00000270870, PPP1R37, ATP10D, GSX2, GYG1, NES, COPA, FRMD6-AS1, EFEMP2, AC068189.1, NECTIN3,
FKBP1B, MCF2L, RPS20, NFASC, GTPBP3, POLR3G, AC135782.2, LOC101929270, MINDY3, ARHGAP17, CTRB2, KHDC4, COX6B1, RAB35, PPAN-P2RY11, ZNF689, ENSG00000231160, ENSG00000235278, SYCE3, AGBL2, BLOC1S2, MOV10, GCOM1, APBB1, MCPH1-DT,
DESI1, BX322557.1, ENSG00000226592, FMNL2, CLPS, ENSG00000283265, SCO1, PPP6C, LRRC71, PLXDC1, CUTALP, C8orf48, RPSAP31, GNAQ, LOC124900268, EPB41L4A, RPS6KC1, MIR4754, ENSG00000256742, TTC5, THOC2, COQ2, NHERF4, IL12A, CHCHD1,
SLC36A3, KCTD8, PLPP7, SLC39A3, FNBP1L, ENSG00000228274, GON7, MIR2117HG, AL139286.2, PER1, LIF-AS1, APOOL, AC104564.4, AGBL5, C1orf105, AHCTF1, AGXT, HAND2-AS1, TIGD6, ENSG00000224407, KRTAP4-8, ENSG00000269019, CNKSR3, BABAM1, FAM86HP,
TRAM1, GLIPR2, DHX15, CAD, AP000547.3, TRIM21, TLL1, SLC25A30, DDX19A, SCAMP1, STIM1-AS1, SLC26A1, CAMK2A, DTNB, LIN52, SNRPG, CCNI2, EPHA2, SUPT4H1, LINC01781, IQSEC1, PSMD7-DT, PRSS33, ZNF503-AS1, NUBP2,
MRPL37, EPS8L2, MT-CYB, MOSPD2, SFMBT1, ENSG00000274381, POLR3GL, RAP1A, MRPL33, DPH6, TRIL, ZNF587, ZNF283, ZFP2, FLNA, AP4B1, ENSG00000273341, METTL2A, YAE1-DT, VAMP8, CCDC177, ENSG00000225975, CAMP, AC013731.1, PGM1,
NDUFAF2, ENTREP1, RN7SL45P, MIR6835, MYO10, SZRD1, NTRK3, PDE2A-AS1, ZNF746, ZNF329, AC133550.3, USHBP1, ENSG00000237863, AC091979.1, PHTF2, PLEKHM1, ENSG00000246095, NDUFA12, APRT, ANGPTL8, MGAT2, RNU7-103P, WLS, PRRT1, HNRNPD,
SSTR5, HNRNPR, LMNTD2, CAP1P2, CFDP1, VIM, AC015908.4, ANO2, ECEL1, PMS2P7, USP13, CCDC91, HOMER2, HAVCR2, MIR4525, SH3BGRL2, YIPF7, ENSG00000259609, SLC12A7, MAVS, DYNC1H1, AC015912.3, SEL1L3, ENSG00000279491, TEX261,
PRORSD1P, NUDT3, ENSG00000235857, HDAC10, CRB3, PTPRT-DT, UBE2D3P3, AP3B1, MEAK7, LAMA2, CLPB, EBF3, MSS51, MIR99B, IGHD5-12, IRS4, DNAJC15, PRRG2, MPDU1-AS1, ENSG00000267047, MANEA, FAT1, ENSG00000226067, IZUMO1, PSMD5,
PTDSS2, ZNF114, ENSG00000249590, CAMK2B, AC106037.3, SH3TC2-DT, XRCC6, EFHD2, AL133372.3, PPAT, VRK2, NUDT16L1, ENSG00000256925, ZRANB2, TMTC4, IFITM10, RBAKDN, ENSG00000228037, PRXL2B, KCNK1, MIR6715B, ZNF296, ENSG00000258130, PORCN-DT, BRCA2,
KASH5, ATP1A4, DHRS13, POLR2D, MIR3913-1, SMCO4, MAK16, TMX1, AC005486.1, ENSG00000225864, AC003991.1, FHL3, ANKRD28, ENSG00000272146, ZDHHC1P1, ENSG00000225046, PHKA1, GSTM5, WDR54, ZNF148, ENSG00000225530, AKR7A3, NTN1, ENSG00000180610, ENSG00000250256,
PRPH, ENSG00000258376, ENSG00000254010, AC002470.1, AC004801.5, MPZL3, ENSG00000279581, PARP10, GATD1-DT, ENSG00000272277, TRPM2, COPS7B, NKD1, CYB5D1, MYO1B-AS1, ENSG00000250692, CD6, AC064836.3, ZHX1, SFRP2, ENSG00000235084, NKTR, ST6GAL1, SCAP, PPP4R2,
GABRA5, TMEM167A, FLNB, COL22A1, LMTK3, SMUG1, TRIR, OST4, HIGD2B, ZNF627, RRAD, LINC01101, AC006238.1, LOC124900285, KDM4D, P3H3, SLC9A5, SLC2A11, P3H2, CLDN1, CCDC40, ELP5, ENSG00000242136, MTDHP4, ZNF687-AS1,
EVL, MRPS12, AC020551.1, UNC13D, SCMH1-DT, AC010719.1, CTCFL, FLVCR2, TBC1D17, ENSG00000249669, AC108681.1, CNOT8, TGM1, ZDHHC20, PLS3, ENSG00000242797, NEBL, AC012366.1, ENSG00000272645, SOD2, LINC01750, ST6GAL2, CCDC159, ENSG00000244676, EIF5B,
ENSG00000279174, CCNQ, PAQR9, ENSG00000232412, INSYN1, SUPT3H, NONO, RAX, ENSG00000236474, DYNLT4, RER1, ZNF777, ATN1, DUOX2, PDIA4, BIRC6, SEM1, TARS1, UBFD1, MIR4448, MYL5, ENSG00000273654, LOC124907978, TSPAN18, HTR3D,
PSKH1, ZNF835, C8orf58, TTLL13, TGIF1, TRIM32, ENSG00000223725, ENSG00000235042, SAMD15, CCDC39-AS1, AC068492.1, CLN5, FRY, CCNP, DDHD1-DT, ABCA11P, CD109-AS1, SLC45A4-AS1, ENSG00000272281, RADX, TLE6, AC012676.3, ENSG00000278621, AC015712.4, ANKRD11-AS2,
SNORA30B, GIT2, MIR4757, PIWIL2, AC079949.2, ANK1, FANCD2, RHOBTB1, AC113615.1, ENSG00000279369, TIGD3, FZD4, BAZ1A-AS1, ENSG00000176700, RCHY1, TLR6, JMJD7, LRRC23, PSMB8, ENSG00000184414, DALRD3, CLIP3, POMT1, LOC124900339, SNHG18,
MKLN1, SPDYC, OR51A8P, TCN2, FARP1, AC005779.1, LINC00303, SECISBP2, SKI, AL355482.1, ANAPC4, ZNF518B, WSCD1, AC073283.2, HMGN4, SLC25A29, LRGUK, RNU7-46P, ALDH1A3-AS1, ENSG00000230118, ENSG00000262708, LOC105372710, TMEM274P, AC137579.1, AL008721.2,
ENSG00000273750, ENSG00000267678, ENSG00000279840, CPNE7, ANKRD13C-DT, AC027335.1, MMADHC-DT, LSS, SEC31B, ADAMTS12, LINC02593, MIR130AHG, KAT8, LINC02851, ZNF703, FOXD3-AS1, IGSF8, ZNF416, ENSG00000237854, CLEC2D, FAM229B, ZNF326, FFAR2, LRP8, PHF2,
ARHGAP31-AS1, AC013549.3, GAU1, TIPARP, AC113398.2, ACBD4, DMRTA2, FAM151A, PAIP1, MIR4421, ENSG00000251461, C15orf40, MYG1, GNB1-DT, ARHGEF40, CDK14, PRMT5, TYW1B, HMOX1, TATDN3, ODAM, SLC22A23, CYBC1, CCDC71L, ENSG00000253695,
LOC102723838, SLX4IP, DDX41, LSAMP, DHPS, PCBP4, LDAF1, ENSG00000251548, AL138831.2, SNCAIP, TIPE1, MIR3155A, ENSG00000260282, ANKRD34A, ENSG00000226819, AJ239322.2, AC026785.3, ILF3-DT, MST1, ZNF287, AC073575.2, C1S, ENSG00000278020, LINC01502, SNORA21,
STARD5, IGLV6-57, AC100791.3, HEY1, NDUFV2, ENSG00000125695, PITRM1, LINC02280, WDR17, ENSG00000266575, POLD1, ENSG00000267166, GARIN2, ENSG00000224187, KLF8, PDK2, WDR89, CDK2, ABCF1, MIR1268B, MTERF2, OTUD1, CDC42SE1, MFF-DT, ENSG00000260650,
SNORA80D, AP3S1, HSH2D, SPMIP4, METTL16, AC135178.4, MIR618, TP53BP1, SNX30-DT, ENSG00000224361, ENKD1, ENSG00000257800, ENSG00000225407, LOC105376060, AL356859.1, ZNF460-AS1, PKD1, ZNF45, HAUS5-DT, AC027682.4, IDH1-AS1, PHF6, NME5, ZNF227, PYDC1,
CLEC4D, HDC, LOC124904542, ENSG00000227014, DDX20, HEY2, AC008738.5, LINC00940, ENSG00000232406, ENSG00000230564, POLDIP3, ENSG00000205534, BRWD1, DPEP3, NSA2, ADGRV1, CCDC120, NOL4L, ENSG00000237861, BICRAL, RASL10A, JADE3, ENSG00000224579, ENSG00000256372, ENSG00000259354,
ENSG00000250299, MIR3163, ENSG00000241572, LYPD4, ELMO1, DNAJC4, TSHZ2, ICE1, AP005202.1, IST1, RNVU1-28, MIR5100, ENSG00000280138, TMPRSS12, FXYD3, ENSG00000232742, TXNDC12, STAM, ATP5F1A, FGD3, GDAP2, RPS6KA3, CLUH, ANKRD53, ZBTB33,
MIR4258, TMEM214, ZBTB44-DT, SNX3, FAM86B3P, GFRA1, PCOLCE, TMA7, TSTD3, UQCR11, IARS2, PRR7, NDUFV2-AS1, ENSG00000270433, AL049775.2, TBX10, AP5Z1, ENSG00000204055, CEP85, GRK5, GLDN, LINC01538, AL357936.1, SCARNA2, LINC01679,
CIRBP, LSM1, DANT2, ENSG00000214759, GNRH2, NDUFS3, FLYWCH1, ANKRD35, RHBDL3, C5AR1, AC005224.1, AC079760.1, BCCIP, DNAJB14, TLR5, PID1, ZNF853, EVA1A-AS, LOC105379350, AC087164.1, H2BC3, LYRM4, TAF1, CHD1, RNU6-410P,
APELA, AC034102.6, FAM76A, AC004528.2, GIHCG, PAK1IP1, CDC50B, LINC02532, ZDHHC12, ENSG00000258653, ARL6, NACA2, AC012564.1, DLGAP3, ARPC3, VEZT, AL590483.1, MIR3613, SLC38A2, TCFL5, ENSG00000255159, MSRB2, BOP1, ROBO3, LXN,
RAB21, PRELID3B, AC073896.4, ENSG00000227543, CD47, SPCS2, NBPF1, FERRY3, AC128709.3, ENSG00000243501, ENSG00000279259, SAPCD2, RNU1-151P, SYNE1, KRT1, EHD4, LINC00538, LIMK2, ATP5PF, AL591848.4, AC137590.2, MAPK8IP1, CLSTN1, RNU5F-1, ENSG00000224365,
MTMR10, PPA1, RNF122, ENSG00000235285, DNAAF9, SLC39A11, TOR2A, ARHGEF19, USP18, FYTTD1, LRRC72, ENSG00000267179, ENSG00000258493, VN1R103P, ETAA1, LINC02846, SGTA, TMEM61, ENSG00000227482, GFUS, CDCA4, RPL17P39, VASH1, CHCHD4P5, NPC2,
PAIP2B, RNA5SP86, THAP3, FHIP1A-DT, SYNDIG1, THG1L, DIXDC1, RHOJ, RGS2, FRA10AC1, YWHAG, PHLPP2, CALM2, AL021391.1, RNGTT, CEPT1, BAK1, ZBED8L, PGAM1P5, TFR2, MIR4479, HEXB, MLEC, AL590133.1, ATF6-DT,
NOXO1, SYNGAP1, NUB1, PLEKHS1, N4BP1, UBN2, ENSG00000111850, NAA80, TSEN15, CDC16, MIPEPP3, ATOH8, THOC3, ENSG00000257599, ZNF844, RPL6, RUVBL1-AS1, MTA2, ZNF410, ZC3H3, ATXN7, AC004053.1, ENSG00000268400, NIPA2, HTT,
ACTG1P25, SLC1A1, TM2D2, PGBD5, CDS1, TLE1-DT, PRRT1B, PROX1, OSTF1, MAHAC, PDIA6, MAP9, RNU4-2, MCTP2, IRF1, SERPIND1, ARHGAP1, ERICH6-AS1, HCCS-DT, LDLRAD4, ADAM11, MTUS1, KCND3, TEX26, LINC02018,
AC080013.5, USP24, ID3, SCAMP1-AS1, BCDIN3D, LINC02192, LINC02247, DOCK7-DT, ATP6V0CP3, ENSG00000233292, ENSG00000264630, C1orf146, AJ009632.2, RALGPS1, ADD3, MUCL1, MRPL51, HECTD2, SORBS3, RNU6-397P, TMED6, SLC2A13, AC079866.2, MIR1915, ZNF233,
AL589990.1, CHST14, B4GALT6, ZKSCAN3, LCN6, MIR1249, MIR548AJ1, PEA15, AC005899.5, MCOLN3, POM121C, AC039056.2, CUL4B, LARP4B, NGB, RTEL1, ABCC8, AC004706.1, HAX1, ENSG00000250603, AKR1C2, TEN1, KARS1, EPB41L4B, ATP2B2-IT1,
LINC01191, RASL11A, AL583722.1, ZNF254, STT3B, SDHD, ENSG00000280087, ENSG00000213579, CLRN1, SNUPN, MIDN, MMD, GDF6, KDM6B, ZEB2-AS1, SGO1, EEF1A1P23, PARP14, SCAF8, ARMC7, PTK2, ENSG00000283196, AP001922.6, MTCO1P52, C2orf92,
RPL23AP82, TRMT5, TNNT1, PLPBP, ETNK2, ZBTB45, CNGA1, CRLF1, TBC1D3P1-DHX40P1, DEPDC7, HOXB-AS3, ZNF561, EMC3, ENSG00000254552, ALOX12, TIMM8B, ATP8A1, MORN1, PLEKHG4, ARSJ, TCOF1, PCID2, CCDC47, CCNO-DT, NT5C,
MIR301B, ZBTB1, SYCE1L, RNA5SP124, TRMT10B, PRAC2, SCAF1, SLC16A2, IL17RB, USP8, LOC105369908, PABIR3, SMAP2, ACOT11, RBFOX3, ZNF554, ENSG00000233547, CD200, PVT1, TSPO, ERC1, ENSG00000271040, KCTD3, KIFC3, REM2,
LARS1, AL139383.1, NBPF26, JKAMP, ENSG00000226036, SEC11C, SLC38A6, AL627171.1, SPOPL, TIPIN, GNAS-AS1, FLCN, ENSG00000279569, GABPA, SNORD35B, FBXO27, DDIT4, NPAS4, ANGEL2, ZNF37BP, AL035541.1, BOLA2B, BPGM, ENSG00000263809, COX6C,
ISCA2, FOXK1, UNC50, PPP1R36, RAB3GAP2, TP53I11, RFX3, KCTD13, ATP5MG, ENSG00000242440, CCZ1, NPTN-IT1, LRFN4, LOC100422398, LINC01890, IRF7, SDC1, CIMIP2A, ACTN4, TIAM1-AS1, MIB2, CCDC85C, TENT5C, PLA2G4F, RWDD4,
FNDC1, EXOSC4, TPI1, MDC1-AS1, ENSG00000271119, ENSG00000149557, LOC124903372, ZNF816, AQP6, CDKN2B-AS1, ZNF407-AS1, ENSG00000213122, RN7SL760P, WFDC2, ENSG00000231207, NHSL2, ENSG00000261575, LINC03043, LRRC41, IGFBP5, RPL23AP7, MOCS2, LOC100421259, REPIN1-AS1, ENSG00000253801,
AL139412.1, ENSG00000245750, ENSG00000242068, MIR1302-7, BECN1, ENY2, TADA3, TMEM68, BBS10, ARHGAP44, RAB29, USP38, MIR1228, LARGE1, MEF2D, CAMSAP2, ALDH1L2, TTC8, SAMHD1, LSM3, UBQLN1, CCL28, LINC02774, CLCN2, C1RL-AS1,
RNU5F-2P, ZNF551, LMNB1-DT, GABRR2, MLST8, RICTOR, ZFP57, DYNLL2-DT, MED12L, ENSG00000267552, RAN, PDSS2, LRRC47, ERCC8, CENPI, DLEC1, ATOSB, LOC101928450, MIR193A, TMEFF2, ENSG00000269014, RNF2, PRH1, TSTD2, ENSG00000215146,
ENSG00000258748, NUDT5, FAM167B, SBNO1, ZNF865, SHANK2, CSNK1A1, HLCS, AP003128.1, AC073517.1, AL353699.1, PITPNA, SUSD5, ZCCHC12, LOC105369147, PAPOLA, ENSG00000236347, FAM89B, PLXNA1, ADAM33, AC093627.7, LETM2, TFCP2L1, ZSWIM9, ENSG00000272657,
SLC66A2, SLITRK2, MCM5, CDC6, FSIP1, ENSG00000259595, CBLB, ENSG00000222397, ANKRD19P, ENSG00000234026, ANO8, CIDEA, AL022328.1, PYY, CAPN7, PRDM4, COPS3, CLCN3, INF2, DSP, EVC2, IGSF9, AC010969.1, METTL15, DOCK8,
ANP32E, SNORA24, ENSG00000253720, NUAK2, CCDC61, NDUFS2, ENSG00000230138, POLR1A, SNHG4, DOP1B, ENSG00000233108, AL021578.1, CSRP2, ZNF398, ENSG00000252850, QPCT, HYDIN, TBC1D22A, AC006441.3, GSTM1, C19orf44, LCMT1, RSL24D1, AC090912.1, HSP90AA1,
OLFM3, ENSG00000266910, HSPE1, LOC105372705, TECTB, AC010913.1, ZKSCAN4, ENSG00000270533, NHLRC1, RPSA, DYRK1A, MVP, GADD45GIP1, FUS, SNX5, GSG1L, LARS2, RNF114, LRRC38, EFCAB5, TELO2, FAM86GP, CYP4F26P, ADAR, NALF1,
FA2H, SNHG10, ENSG00000229715, NKIRAS2, ADH5, ENSG00000213383, PTP4A3, AC106791.2, AGFG1, RNA5SP448, COL16A1, ENSG00000283156, POLR1E, IGHVIII-13-1, RASA2-IT1, LGI4, MIR183, ENSG00000254706, ENSG00000268186, LOC124901449, POLR3A, SLC16A1, ENSG00000272192, WBP1, FBXO17,
FHIP2A, DMAC2, PIH1D2, ENSG00000248275, BLOC1S4, MT-ND3, MIR23A, LINC01124, AC084809.1, MS4A3, LOC100506405, FASTKD1, SH2D3C, ENSG00000280403, ENSG00000226977, IPO11, DDX25, ENSG00000269054, LSR, UNKL-AS1, ENSG00000213959, TESC, DAB2IP, SHLD3, SNHG26,
RNVU1-3, PURG, IQCN, TUG1, PSMG3-AS1, DNAJB12, FOSL2-AS1, ZBTB8A, NBPF25P, GAS2L1, PRAF2, STX12, HSP90AB1, CT69, TESMIN, PTGES, NDUFB8, DMTF1, STAG3L3, MIR6075, TMPRSS3, BCS1L, CPSF1, ZBTB21, KRTAP1-4,
ESRRB, APOBEC3D, FBXW2, LITAF, ZSWIM4, ENSG00000205452, SCN3A, KCTD15, GNAL, RGS16, LPIN2, ENSG00000232465, FKBP15, ENSG00000253666, ENSG00000256646, SORCS3-AS1, LOC105370947, SLC27A2, PHGDH, ENSG00000244513, MEOX1, KNSTRN, MIR4779, TEKT2, ZCCHC4,
ME1, KLRG1, CCDC97, RPGRIP1, TRIM24, METTL3, MT-CO1, ENSG00000245281, SRRT, LYRM7, SSPN-AS1, MIR338, GJD2, NUTF2, SH3BP5, COL4A2, DKKL1, ENSG00000234695, LOC646012, ADAMTS9-AS1, TRIM51G, ENSG00000255339, BICDL2, ENSG00000272139, AC022364.1,
SRSF11, OR7A5, SRBD1, C1QTNF12, SH2D6, AMMECR1L, ENSG00000279879, AC017100.1, RNF103, OGFOD1, HINT2, PML, FIGNL1, BRAF, PICALM, AGTPBP1, MIR4670, DNAJB13, H3-3A, SEMA7A, HLA-E, TSPAN10, NCAPD2, PPFIA3, GAPDHP53,
TK1, HMGN1, DIP2A, PLPPR1, AC003982.1, AP2M1, LRIF1, LY75, ERLN, SLC25A39, ZNF577, SIM1, ENSG00000248996, SUV39H1, PKN3, RINT1, ENSG00000260661, WDR12, CMTM5, FBXO36, MIR191, LOC100506869, DPPA2, ELOVL7, ENSG00000271888,
DOCK6, AL139288.1, ZNF214, HLA-A, DMGDH, GABRB3, LOC124902752, KLHL24, INSL4, ABCD4, LOC124904039, MPND, ENSG00000253852, GDF9, ENSG00000260927, FAM86DP, TRNAU1AP, TM9SF3, ENSG00000263884, H1-10, ENSG00000215023, CHURC1, SOX7, AC026471.3, AL445645.1,
BTBD3, JARID2-AS1, AUP1, RNU5D-1, DUSP11, SEMA3B, USP46-DT, SFR1, ZNF524, WDR25, CCR10, MIR3181, ENSG00000167807, ID2, ENSG00000269471, SLC8B1, RASL10B, AL353803.5, PIK3R5-DT, GOLPH3L, CZIB, ENSG00000233836, DYRK4, NATD1, STON2,
C9orf152, ADGRF4, PIGA, FBLIM1, GALNS, NELFA, AL645939.4, STX18-AS1, CCNB2, AL732314.6, HS1BP3-IT1, HSPH1, PLK2, ATP5F1C, ZNF764, ENSG00000168746, BX323046.1, ZNF784, FAH, THOP1, ENSG00000279524, C5AR2, ENSG00000215154, RBM47, ABHD17B,
ZNF367, RNF222, LAMP3, C10orf88, TTF2, MAOB, NDUFAF8, AC004233.1, ENSG00000279422, NOL7, RPL30, TIFA, NBPF11, IMPA2, ACSL6, ENSG00000283528, SRXN1, E2F5, AC105935.1, PRKCQ-AS1, DDX19B, PTPRCAP, CYB5D2, OSCAR, GLT1D1,
AP003355.2, SSBP1, NOVA2, C12orf60, USP6NL-AS1, COG1, DEAF1, RPUSD1, MPIG6B, C1orf198, ITGB5, PRCC, GPR15LG, HESX1, ENSG00000226096, TONSL, AL122125.1, RPS16, AC019349.1, FARS2, LOC158434, ENSG00000225813, IRAG2, ENSG00000259641, HOOK1,
GPR108, ZCRB1, AC012485.1, ST7-AS2, FAM135A, ASCL2, ANKRD22, S100A6, DUSP14, AC048341.2, GREB1, SIRT7, AC034198.2, PSME4, FAM124A, ZFP14, ENSG00000272834, GSDMA, MIR6815, ENSG00000279066, ENSG00000250629, PRRG1, SRSF8, ENSG00000226465, EVI5L,
AC091564.5, ENSG00000283663, HSD52, ENDOV, RAMP1, LIN7C, MED14, LINC02950, RN7SKP259, COPB1, NEK6, PNP, ZNF529, TMEM115, ANK2, ENSG00000258529, EFNB1, FOSL2, LINC01315, RPS16P6, CNMD, GALT, BX470209.1, TMOD3, DHCR24,
LINC01485, ZMYM2, AC000403.1, ENSG00000279444, CXCL16, P4HA3, CALCR, ENSG00000224128, THUMPD3-AS1, JAKMIP1, ZNF75D, CARD9, ARHGAP26, SHCBP1, YPEL3, NDUFAF4, CDYL-AS1, ENSG00000270861, ENSG00000270332, HOXC13, KIF3B, AL136164.4, TENT5B, ENSG00000258101, ENSG00000248092,
CBR4, ENSG00000276538, GPD1L, CDK6-AS1, ANP32A, ENSG00000226055, AC009570.1, ATG9A, ENSG00000239944, BAP1, MIR3074, ALDH1B1, ENSG00000271362, DDX28, CENPT, ENSG00000226856, SLCO1C1, LINC03040, MRGPRF-AS1, RDH10-AS1, AC110769.1, NBEA, FGF5, TVP23B, CFAP68,
AC016405.2, TTC19, ZNF48, ITGB4, AC005618.1, PBX4, TRAJ7, PRSS27, SNORD63B, SLC16A13, NDUFS6, AC091736.1, ALX1, SLC9C1, MPV17L, MARK1, TMEM38A, ENSG00000279539, CTDSPL, OTUD3, REPS1, EMC1, ENSG00000268797, GMDS-DT, CXXC5-AS1,
NR1H2, ENSG00000267526, LRRIQ1, EPHB6, LINC01482, CBX1, ENSG00000237879, CELF3, COLGALT1, ARL4A, ZNF879, ENSG00000273046, TICAM2, MIR5695, NAP1L4, ENSG00000139656, MAP1A, GCDH, LOC124900297, TULP2, LOC105371240, MIR4692, H3C11, MYCBP, ARID1A,
ATP8B5P, ATOX1, KRTAP5-AS1, C10orf95-AS1, RNF217, ENSG00000199719, AC022916.1, ENSG00000213904, ENSG00000280136, MIR6089, CARNMT1, GLO1, MTMR4, FASTK, TNFSF11, SEPTIN3, RNF103-CHMP3, DTX1, SLC22A20P, SNORA26, ASPHD1, CYP11A1, AP001267.1, KLRG2, ENSG00000267340,
KIAA0040, LEPROT, EPPIN, ENSG00000248587, TECPR2, ENSG00000259161, MIIP, AL031674.1, ENSG00000279939, ERBIN, HBQ1, AC134349.1, PABIR1, AC246785.3, GLTP, AL136982.7, ENSG00000272502, AC109464.2, NECAB1, RORA, SDHAP3, RNU6-1065P, AL121906.1, FGF3, CDC42BPG,
ZP3, GREB1L, UQCC2, ZNF200, VAMP7, UBE2A, PRR5, SALL2, TSSK3, SLC6A9, SNORA38, DNAJC25, AP4S1, ENSG00000275646, ENSG00000272154, SULT1C4, CDNF, AC078909.1, MIA3, AC107982.2, SMPD3, SYNJ2BP, LINC00473, LACTB2, SNORA73,
TEKT4, PSMB5, GRAMD2B, RPL7, VAT1, TRIM14, TOR3A, AKNA, AC114488.3, RNU6-275P, CDC20-DT, AMDHD1, TAF7, PRDM16-DT, STAP2, MBOAT1, HBM, PPFIA4, KAT14, LINC01303, SMIM22, LOC105371574, GAS5, ZNF620, ENSG00000267582,
MID2, GRM2, MIA2-AS1, FBXO22, ENSG00000169084, AC004156.1, PIN1-DT, FMNL3, CASP6, AP005899.1, CLDN4, GABRP, CACNA1D, ALKBH6, CATSPERE, SPOCK1, FGF11, TAB2, RBM7, SUPT20H, ARMC8, ENSG00000273299, PLK1, GXYLT1, AL356218.1,
LOC285804, LPCAT2, UBE2F, ZNF525, PSMD12, ENSG00000225806, ENSG00000280122, RALGAPB, SYN1, ENSG00000283467, ENSG00000261202, ENSG00000169093, ENSG00000162840, NT5DC3, GLYATL2, AC020891.2, ISL2, AP000424.2, CDC42BPA, ESR2, USP51, VPS29, PPP1CC, HACE1, ADGRG4,
AHR, ZFP37, XK, CHST10, SFXN2, AC008687.3, ENSG00000228956, SNHG17, BRD9P1, UCHL5, ENSG00000266149, AC068234.3, INAFM2, NRN1, SHANK2-AS1, ENSG00000275011, ENSG00000235035, AC113189.1, HCN3, MIR378D2HG, LINC00837, RPSAP65, PI4KB, MYO18B, AC000035.1,
TGM7, RN7SL525P, PPBPP1, AL354919.2, CYREN, CGAS, IL34, EFS, AC091173.1, AKAP8L, LOXL3, ENSG00000250979, OVCA2, ZNF528-AS1, ULBP2, IDS, ADAM12, MBL1P, GLRX3P1, CZIB-DT, AC108693.2, ITGB1, PAX8-AS1, LOC105371956, AC087521.1,
SSRP1, HSF4, IGF1, ZNF599, ENSG00000280357, ATP13A5, ELOA-AS1, MIR3174, MAPK4, MAN1C1, RBM39, ZNF451, BICRA-AS2, RAB40AL, PDE1B, KLK10, OR13J1, UBR5, ATP11A, CHIT1, VGLL2, RTF2, ELOVL6, MATN3, AL110504.1,
ZFYVE1, FARP2, ENSG00000158169, DSP-AS1, EPHA4, PCDH1, LINC02166, PRKD2, SPRED2, MBIP, AC069503.1, TMEM109-DT, NKX2-1, MT-ND2, ERVK3-1, KIF19, ZNF570, ZFP30, NUP210L, MERTK, EML2, WDR41, PER3, LINC00229, ACAT2,
DBNDD2, TJP3, RHOT2, LINC01391, TOGARAM2, JMY, GAB3, CFB, ACOT7, EBF4, GOSR1, CPM, RGS17, KNL1, NEUROD1, LOC107984970, RAB3A, LOC124903419, LINC00471, ENSG00000269473, AC012442.2, USP36, ZNF778, ENSG00000223546, AC099524.1,
CCHCR1, NFKBIE, SOHLH1, AL391262.1, NLE1, SULF2, BBS9, COL8A2, PIP5KL1, ENSG00000259023, DENND5B-AS1, RNA5SP138, CCDC148, ENSG00000253981, ABHD14A-ACY1, KCNQ1, ST8SIA6, PKD1L2, HEBP2, RRAGC, MIR3178, PLEC, ZMPSTE24, SRCAP, PHF8,
MIR219A1, MIR3681HG, SDHAP4, LINC01589, KANSL2, ENSG00000225981, ENSG00000248772, FBXO9, ENSG00000258595, ENSG00000219993, PKD1P3, AC118755.1, GSE1, SPINT1, S100A9, SEPTIN7, CDKN2D, ENSG00000267594, KCNJ3, ENSG00000279366, ENSG00000214807, CLHC1, FNIP2, REX1BD, SECTM1,
AC254629.1, NDE1, DENND4C, RPL35AP, ARAP1, ZNF780A, AC010425.1, NRXN2, FBXW11, ENSG00000207922, ILDR1, AC091133.1, FAM133B, MAU2, FAM111A, MPZL2, B4GALT5, ENSG00000258230, RNU6-176P, UCK1, AC009309.1, DYNLT2B, UGT1A12P, AC092422.1, GUSBP2,
MEF2C, VESTAR, MATN2, CHCHD10, AL645941.1, ZRANB2-DT, NAA16, RASGRP3, GPHN, COPS8, ZSCAN9, PHACTR2, LRRN2, PPID, DMRTA1, SIRAL2, AC022150.1, FLT1, ENTPD5, CBLL1-AS1, ENSG00000253618, SNX7, STEAP3-AS1, DCP1B, KCNN3,
ASB2, AP5B1, SAYSD1, VIPR1, GNL3, COLEC11, ETV1, FAM8A1, LEMD3, SNX19, AC135050.5, ENSG00000258728, RPL22, OGDHL, UMODL1, EOLA1, ARID2, ENSG00000259700, DGKI, BICD1-AS1, HPS4, RAB36, ERMP1, AL160271.2, ENSG00000248727,
RN7SL448P, AL023693.1, THBS4-AS1, ZNF546, COQ9, AC092535.4, AZU1, KLF11, ENSG00000254699, MAP3K2, RDUR, PRX, PHETA2, LINC01569, EPHA5, ACKR3, ENSG00000273472, ZNF341-AS1, POP1, ZNF100, OTULIN, ENSG00000276210, EEF1AKMT2, LOC101929494, VWF,
NAF1, LMCD1, PYCR3, AC124276.1, AC010333.3, ADGRG7, SRRM4, HNRNPDL, COA8, SENP1, AC008763.1, ZNF384, NXPH3, C1orf159, GSK3B-DT, ENSG00000255073, ULK2, TUBB3, CORO7-PAM16, KLK6, RBFOX1, DNAJC17, MANCR, AC079305.3, NOTCH4,
ST6GALNAC3, PPP5C, SYN3, ENSG00000253771, ENSG00000177738, PJA2, RPL36AP21, COX17, ZNF875, ENSG00000236382, FAM169BP, AL590714.1, WFDC21P, IL10, GDA, ENSG00000248351, HEMK2, SYNE3, WDR33, UQCRB, AL049569.1, AC018521.2, AC006947.1, DHX40P1, ENSG00000234476,
MIR6853, TARBP2, INPP5J, SPMIP5, POLG-DT, MPHOSPH9, TTC12, C22orf23, PRR29, RAB10, AL121929.2, C2CD3, EN2-DT, ESS2, BIN2, GYG2P2, KLK13, LHFPL3-AS1, EHD3, FLOT1, GRSF1, SET, SNORA14B, KIF27, COBL,
ENSG00000269896, TMSB15B, GIT1, ENSG00000229498, GGT7, ENSG00000256007, SLC25A51, ENSG00000245468, STK38L, NCAPD3, IGLVIV-53, YDJC, H4C16, Z99774.1, LINC02193, ENSG00000220804, CACNG7, C1QL1, VEGFA, ENSG00000243440, LAT2, RBM24, ENSG00000220960, SNORD54, RAI1,
DEF6, ENSG00000254708, AC118754.2, STX11, HJV, TNRC18, ZBED3, DPP9, ENSG00000213189, ENSG00000224367, JRK, KCTD11, XIAP, ENSG00000280299, TFE3, GPN3, GLIS2-AS1, ACOXL, UAP1L1, CDT1, ENSG00000236017, FSTL5, RGP1, ARHGAP15, ADNP
